# CTC-444N24.6

Organism: Homo sapiens
Source: miEAA, NPInter mature

microRNAs (6):
- hsa-miR-582-3p
- hsa-miR-132-3p
- hsa-miR-144-3p
- hsa-miR-452-3p
- hsa-miR-532-3p
- hsa-miR-212-5p
